# mmu-miR-6981-3p

Organism: Mus musculus
Source: DIANA-TarBase v9

Targets supported by HITS-CLIP (4):
Spata2, Eif4b, Tnrc6b, Ubash3b
